Compound: methylparaben
Species: Homo sapiens
Database: DrugCentral

Targets (6):
- CA1 (carbonic anhydrase 1): pKi 5.59; enzyme
- CA12 (carbonic anhydrase 12): pKi 6.09; enzyme
- CA14 (carbonic anhydrase 14): pKi 5.39; enzyme
- CA2 (carbonic anhydrase 2): pKi 5.47; enzyme
- CA7 (carbonic anhydrase 7): pKi 6.11; enzyme
- CA9 (carbonic anhydrase 9): pKi 5.26; enzyme
